# MP:0002098 abnormal vibrissa morphology

Organism: Mus musculus
Source: Enrichr library MGI Mammalian Phenotype 2017
Set type: genes associated with a phenotype

Genes (41):
Dlx5, Bmp7, Mecp2, Hr, Rspo1, Gata3, Tuft1, Foxn1, C8ORF44-SGK3, Clrn1, Sox18, Gp6, Slc52a3, Dlx6, Atp7a, Egfr, Atp2b1, Efnb1, Krt25, Krt27, Tgm3, Ctso, Fst, Padi3, Lrp4,
Chst8, Krt71, Tgfa, Ripk4, Ovol1, Anks4b, Gys2, Krt75, Furin, Spink5, Adam17, Anxa6, Kitl, Loricrin, Lbr, Prss8
